arsenate ion transmembrane transport
Escherichia coli K-12, Gene Ontology annotations

The process in which arsenate is transported across a membrane.

Identifier: GO:1901684
Parent terms: is a arsenite transport; is a transmembrane transport
Aspect: biological process
Evidence codes: EXP inferred from experiment

Genes annotated directly (1):
- pitA (metal phosphate:H(+) symporter PitA): acts upstream of or within, EXP PMID:328484; EXP PMID:6998959
